# Salivary duct carcinoma

Organism: Homo sapiens
Source: Enrichr library DisGeNET
Set type: genes associated with a disease
Resource: https://www.disgenet.org

Genes (28):
NOS2, CCND3, BRAF, CCL4, ERBB3, TP53, NUMA1, KRAS, HMGA2, NOS1, RAB3IP, PIK3CD, PIK3CB, PAX5, PCNA, GLIPR1L1, NECTIN1, PELP1, PTEN, EGFR, PIK3CA, ERBB2, PIK3CG, CDKN2A, ESR1,
AR, CNOT2, PLAG1
